MARCO (Homo sapiens): relations recorded in curated interaction databases

MARCO interacts with DDX55 (BioGRID) [PMID 26344197]; PLOD3 (BioGRID) [PMID 33961781]; SCGB3A1 (BioGRID/HPRD) [PMID 12847263]; SCGB3A2 (BioGRID/HPRD) [PMID 12847263].